Organism: Caenorhabditis elegans
Source: WormEnrichr library GO Biological Process 2018
Set type: genes annotated to a Gene Ontology biological process

Genes (24):
F52C12.2, gldi-11, lsm-6, mrps-11, mrps-7, nobh-1, nol-14, riok-1, riok-2, riok-3, rps-10, rps-14, rps-15, rps-19, rps-27, rps-28, rps-5, rps-7, rpsa-1, sart-3, snu-13, T23D8.3, Y52B11A.10, ZC434.4

Gene list: ribosomal small subunit biogenesis (GO:0042274)
